Relations of Homo sapiens TRMT5 in curated interaction databases, through Pathway Commons

TRMT5 interacts with AARS2 (BioGRID) [PMID 34079125]; AUH (BioGRID) [PMID 32877691]; C1QBP (BioGRID) [PMID 32877691]; CCDC90B (BioGRID) [PMID 32877691]; CLPP (BioGRID) [PMID 32628020]; COX8A (BioGRID) [PMID 34079125]; CS (BioGRID) [PMID 34079125]; FAHD1 (BioGRID) [PMID 33961781]; GATD3 (BioGRID) [PMID 32877691]; H2BC10 (BioGRID) [PMID 34079125]; H2BC4 (BioGRID) [PMID 34079125]; H2BC6 (BioGRID) [PMID 34079125]; H2BC7 (BioGRID) [PMID 34079125]; H2BC8 (BioGRID) [PMID 34079125]; HSPD1 (IntAct/BioGRID) [PMID 29568061]; LRPPRC (BioGRID) [PMID 32877691]; MDH2 (BioGRID) [PMID 32877691]; METTL17 (BioGRID) [PMID 32877691]; MGST3 (IntAct) [PMID 29568061]; MRM1 (BioGRID) [PMID 29568061]; MTIF3 (BioGRID) [PMID 32877691]; MTRES1 (BioGRID) [PMID 32877691]; MTRF1 (BioGRID) [PMID 32877691]; MTRF1L (BioGRID) [PMID 32877691]; OGT (BioGRID) [PMID 32994395].
TRMT5 interacts with PCBP3 (BioGRID) [PMID 33961781]; PDHA1 (BioGRID) [PMID 34079125]; PDK1 (IntAct/BioGRID) [PMID 29568061]; PRKN (BioGRID) [PMID 35256949, 35509820]; PSTPIP2 (BioGRID) [PMID 35831314]; RHOG (BioGRID) [PMID 31871319]; SELENBP1 (BioGRID) [PMID 33961781]; SENP8 (BioGRID) [PMID 35831314]; SSB (BioGRID) [PMID 35271311]; TERF2IP (BioGRID) [PMID 34079125]; TIPARP (BioGRID) [PMID 35439318]; TMEM70 (BioGRID) [PMID 32877691]; TRAP1 (BioGRID) [PMID 34079125]; TRIM67 (BioGRID) [PMID 36215168]; TRMT61B (IntAct/BioGRID) [PMID 29568061]; TSFM (BioGRID) [PMID 32877691]; TUFM (BioGRID) [PMID 32877691]; ZFAND1 (BioGRID) [PMID 35831314].